# translation release factor complex

Organism: Canis lupus familiaris
Source: Gene Ontology annotations
Aspect: cellular component
Evidence codes: IBA biological aspect of ancestor; IEA electronic annotation

A heterodimeric complex involved in the release of a nascent polypeptide chain from a ribosome.

Genes annotated directly (3):
- ETF1 (eukaryotic translation termination factor 1): part of, IBA; IEA
- GSPT1 (G1 to S phase transition 1): part of, IBA; IEA
- GSPT2 (G1 to S phase transition 2): part of, IBA; IEA

Identifier: GO:0018444
Synonyms: eukaryotic peptide chain release factor
Parent terms: is a protein-containing complex; part of cytoplasm
